# positive regulation of NLRP3 inflammasome complex assembly

Organism: Bos taurus
Source: Gene Ontology annotations
Aspect: biological process
Evidence codes: IBA biological aspect of ancestor; IEA electronic annotation; ISS sequence or structural similarity

Any process that activates or increases the frequency, rate or extent of NLRP3 inflammasome complex assembly.

Genes annotated directly (6):
- BRCC3 (BRCA1/BRCA2-containing complex subunit 3): involved in, ISS; IEA
- CASR (calcium sensing receptor): involved in, ISS; IEA
- PPP2CA (protein phosphatase 2 catalytic subunit alpha): involved in, ISS; IEA
- TLR6 (toll like receptor 6): involved in, IEA; ISS
- TLR9 (toll like receptor 9): involved in, IEA; ISS
- USP50 (ubiquitin specific peptidase 50): involved in, IBA; IEA

Genes annotated directly: involved in, IEA (12):
- PRKD1 (protein kinase D1)
- OR6A2 (olfactory receptor family 6 subfamily A member 2)
- LATS1 (large tumor suppressor kinase 1)
- ZDHHC1 (zinc finger DHHC-type containing 1)
- BTK (Bruton tyrosine kinase)
- MARK4 (microtubule affinity regulating kinase 4)
- MAVS (mitochondrial antiviral signaling protein)
- ZDHHC5 (zinc finger DHHC-type palmitoyltransferase 5)
- NEK7 (NIMA related kinase 7)
- LATS2 (large tumor suppressor kinase 2)
- MARCHF5 (membrane associated ring-CH-type finger 5)
- PTPN22 (protein tyrosine phosphatase non-receptor type 22)

Genes annotated directly: involved in, ISS (4):
ADCY7, CD36, MYD88, TLR4

Identifier: GO:1900227
Synonyms: activation of NALP3 inflammasome complex assembly; positive regulation of NALP3 inflammasome complex assembly; up regulation of NALP3 inflammasome complex assembly; up regulation of NLRP3 inflammasome complex assembly; up-regulation of NALP3 inflammasome complex assembly; up-regulation of NLRP3 inflammasome complex assembly
Parent terms: is a positive regulation of protein-containing complex assembly; is a regulation of NLRP3 inflammasome complex assembly; part of positive regulation of inflammasome-mediated signaling pathway
Regulates: positively regulates NLRP3 inflammasome complex assembly
